# Elevated expression in Myocytes (cell type group) (part 2 of 2)

Organism: Homo sapiens
Source: Human Protein Atlas

Genes, continued:
- MLIP: (group enriched, 3506.9 nCPM)
- MMP21: (cell type enhanced, 30.8 nCPM)
- MN1: (cell type enhanced, 254.4 nCPM)
- MNAT1: (cell type enhanced, 593.1 nCPM)
- MPI: (cell type enhanced, 171.3 nCPM)
- MPP3 (MAGUK p55 scaffold protein 3): (cell type enhanced, 357.9 nCPM)
- MRAP: (cell type enhanced, 30.0 nCPM)
- MRAS: (cell type enhanced, 126.9 nCPM)
- MRLN: (group enriched, 45.5 nCPM)
- MSH4: (cell type enhanced, 85.5 nCPM)
- MSS51: (cell type enriched, 120.8 nCPM)
- MT1HL1: (cell type enhanced, 2.7 nCPM)
- MTFR1: (group enriched, 3739.9 nCPM)
- MTHFD1: (cell type enhanced, 151.7 nCPM)
- MTUS2: (cell type enhanced, 1357.5 nCPM)
- MTX1: (cell type enhanced, 19.4 nCPM)
- MYADML2: (cell type enriched, 33.5 nCPM)
- MYBPC1: (group enriched, 14831.0 nCPM)
- MYBPC2 (myosin binding protein C2): (group enriched, 280.6 nCPM)
- MYBPC3: (cell type enriched, 2429.8 nCPM)
- MYH1: (group enriched, 706.2 nCPM)
- MYH2: (group enriched, 699.1 nCPM)
- MYH4: (cell type enhanced, 7.0 nCPM)
- MYH6: (cell type enriched, 974.1 nCPM)
- MYH7: (cell type enriched, 2902.2 nCPM)
- MYH7B: (cell type enriched, 582.0 nCPM)
- MYH8: (group enriched, 16.5 nCPM)
- MYL2: (cell type enriched, 879.8 nCPM)
- MYL3: (cell type enriched, 729.5 nCPM)
- MYL5: (group enriched, 445.1 nCPM)
- MYL7: (group enriched, 56.9 nCPM)
- MYLK2: (cell type enriched, 194.7 nCPM)
- MYLK3: (cell type enhanced, 347.0 nCPM)
- MYLK4: (cell type enriched, 165.2 nCPM)
- MYO18A (myosin XVIIIA): (cell type enhanced, 371.0 nCPM)
- MYO18B: (group enriched, 1232.2 nCPM)
- MYO1H: (cell type enhanced, 38.2 nCPM)
- MYOCD: (group enriched, 489.8 nCPM)
- MYOD1: (group enriched, 16.9 nCPM)
- MYOG: (group enriched, 31.8 nCPM)
- MYOM1: (cell type enriched, 3793.5 nCPM)
- MYOM2: (cell type enriched, 417.0 nCPM)
- MYOM3: (group enriched, 685.8 nCPM)
- MYOT: (cell type enriched, 3614.6 nCPM)
- MYOZ1: (group enriched, 381.0 nCPM)
- MYOZ2: (cell type enriched, 1090.3 nCPM)
- MYOZ3: (group enriched, 165.4 nCPM)
- MYPN: (cell type enriched, 2111.1 nCPM)
- N4BP2L2: (cell type enhanced, 1847.5 nCPM)
- NALF2: (cell type enhanced, 14.4 nCPM)
- NAPEPLD: (cell type enhanced, 87.9 nCPM)
- NBN: (group enriched, 1314.0 nCPM)
- NBPF8: (cell type enhanced, 52.3 nCPM)
- NCAM1 (neural cell adhesion molecule 1): (cell type enhanced, 1069.7 nCPM)
- NCBP1: (cell type enhanced, 202.7 nCPM)
- NDRG4: (cell type enhanced, 264.1 nCPM)
- NEB: (group enriched, 22433.1 nCPM)
- NEBL: (cell type enhanced, 3558.9 nCPM)
- NECAB1: (cell type enhanced, 354.2 nCPM)
- NECAP1: (cell type enhanced, 18.8 nCPM)
- NEDD4: (cell type enhanced, 524.7 nCPM)
- NEIL1: (cell type enhanced, 119.0 nCPM)
- NEK10: (cell type enhanced, 552.9 nCPM)
- NEK11: (cell type enhanced, 375.7 nCPM)
- NEO1: (cell type enhanced, 631.1 nCPM)
- NEU3: (cell type enhanced, 90.3 nCPM)
- NEXN: (cell type enhanced, 2709.1 nCPM)
- NFS1: (cell type enhanced, 24.7 nCPM)
- NFXL1: (cell type enriched, 987.6 nCPM)
- NHLRC2: (cell type enhanced, 296.5 nCPM)
- NID2: (cell type enhanced, 72.4 nCPM)
- NINJ2: (cell type enhanced, 126.7 nCPM)
- NIPSNAP3B: (cell type enhanced, 79.3 nCPM)
- NKAIN1: (group enriched, 31.8 nCPM)
- NKAIN2: (cell type enhanced, 1355.4 nCPM)
- NKX2-5: (cell type enriched, 20.1 nCPM)
- NKX2-6: (group enriched, 3.8 nCPM)
- NLRC3 (NLR family CARD domain containing 3): (cell type enhanced, 96.9 nCPM)
- NLRC4: (group enriched, 139.4 nCPM)
- NMD3: (cell type enhanced, 617.6 nCPM)
- NME9: (cell type enhanced, 165.4 nCPM)
- NMNAT1: (cell type enhanced, 107.7 nCPM)
- NMRK2: (group enriched, 165.3 nCPM)
- NMUR2 (neuromedin U receptor 2): (group enriched, 21.6 nCPM)
- NNT: (cell type enhanced, 795.4 nCPM)
- NOS1: (cell type enriched, 889.9 nCPM)
- NPHP1: (cell type enhanced, 568.1 nCPM)
- NPHP3-ACAD11: (group enriched, 410.1 nCPM)
- NPIPA5: (cell type enhanced, 1.3 nCPM)
- NPIPA6 (nuclear pore complex interacting protein family, member A6): (cell type enhanced, 3.4 nCPM)
- NPIPA9: (cell type enhanced, 2.0 nCPM)
- NPIPB11 (nuclear pore complex interacting protein family member B11): (cell type enhanced, 128.7 nCPM)
- NR2C2: (cell type enhanced, 655.0 nCPM)
- NRAP: (group enriched, 1072.1 nCPM)
- NRIP2: (cell type enhanced, 41.6 nCPM)
- NT5C1A: (cell type enhanced, 27.1 nCPM)
- NT5C1B-RDH14: (group enriched, 108.1 nCPM)
- NTMT2: (cell type enriched, 11.8 nCPM)
- NUDT13: (group enriched, 154.4 nCPM)
- NUDT4: (cell type enhanced, 590.9 nCPM)
- NUF2 (NUF2 component of NDC80 kinetochore complex): (cell type enhanced, 194.3 nCPM)
- NUP54: (cell type enhanced, 268.3 nCPM)
- NUTM2A: (cell type enhanced, 4.2 nCPM)
- NUTM2B: (cell type enhanced, 5.0 nCPM)
- NUTM2D: (group enriched, 4.5 nCPM)
- NUTM2G: (cell type enhanced, 21.1 nCPM)
- NXN: (cell type enhanced, 446.6 nCPM)
- NXPE3: (cell type enhanced, 148.7 nCPM)
- OARD1: (cell type enhanced, 496.5 nCPM)
- OBSCN: (cell type enriched, 2490.1 nCPM)
- OIP5: (cell type enhanced, 131.4 nCPM)
- OLFML1: (cell type enhanced, 28.9 nCPM)
- OMG: (cell type enhanced, 204.4 nCPM)
- OR2AP1: (cell type enriched, 1.5 nCPM)
- OR3A3: (cell type enhanced, 4.9 nCPM)
- OR5K1: (cell type enriched, 9.8 nCPM)
- OR5K2: (cell type enriched, 1.8 nCPM)
- OR6C2 (olfactory receptor family 6 subfamily C member 2): (cell type enhanced, 2.6 nCPM)
- OR6C4: (cell type enriched, 4.2 nCPM)
- OR6C68: (cell type enriched, 5.0 nCPM)
- ORC4: (cell type enhanced, 344.6 nCPM)
- OSBPL11: (cell type enhanced, 255.1 nCPM)
- OSBPL6: (cell type enhanced, 664.7 nCPM)
- OSGEPL1: (cell type enhanced, 117.2 nCPM)
- OTOGL: (cell type enhanced, 82.7 nCPM)
- OVOL2: (cell type enhanced, 204.3 nCPM)
- OXSM: (group enriched, 268.3 nCPM)
- P2RX6: (cell type enhanced, 55.3 nCPM)
- P4HA1: (cell type enhanced, 565.9 nCPM)
- PADI2: (cell type enhanced, 231.4 nCPM)
- PALLD: (cell type enhanced, 2730.0 nCPM)
- PALMD: (cell type enhanced, 461.6 nCPM)
- PANK1: (cell type enhanced, 131.1 nCPM)
- PAQR3: (cell type enhanced, 171.8 nCPM)
- PARG: (cell type enhanced, 416.7 nCPM)
- PARP10: (cell type enhanced, 153.4 nCPM)
- PCBD2: (cell type enhanced, 254.5 nCPM)
- PCDH12: (group enriched, 119.0 nCPM)
- PCDH7 (protocadherin 7): (cell type enhanced, 920.8 nCPM)
- PCDHGA1: (cell type enhanced, 13.2 nCPM)
- PCNT: (group enriched, 757.7 nCPM)
- PCSK1: (cell type enhanced, 108.3 nCPM)
- PDE1C: (cell type enhanced, 1733.9 nCPM)
- PDE3A: (cell type enhanced, 4516.2 nCPM)
- PDE4D: (cell type enhanced, 8670.8 nCPM)
- PDE4DIP (phosphodiesterase 4D interacting protein): (group enriched, 1537.8 nCPM)
- PDE5A: (cell type enhanced, 588.8 nCPM)
- PDE7A: (cell type enhanced, 924.3 nCPM)
- PDLIM3: (cell type enhanced, 4134.7 nCPM)
- PDLIM5: (cell type enhanced, 5563.8 nCPM)
- PDZRN3: (cell type enhanced, 1323.3 nCPM)
- PEBP4: (cell type enhanced, 1086.2 nCPM)
- PERM1: (cell type enriched, 76.7 nCPM)
- PEX1: (cell type enhanced, 158.4 nCPM)
- PFKFB1: (group enriched, 241.7 nCPM)
- PFKM: (cell type enhanced, 239.5 nCPM)
- PFN2: (cell type enhanced, 71.0 nCPM)
- PGM1: (cell type enhanced, 368.0 nCPM)
- PGR (progesterone receptor): (cell type enhanced, 348.9 nCPM)
- PHACTR1: (cell type enhanced, 1321.1 nCPM)
- PHKA1: (cell type enhanced, 181.8 nCPM)
- PHKG1: (group enriched, 431.5 nCPM)
- PHTF2 (putative homeodomain transcription factor 2): (cell type enhanced, 629.3 nCPM)
- PIGB (phosphatidylinositol glycan anchor biosynthesis class B): (cell type enhanced, 131.7 nCPM)
- PIGF: (cell type enhanced, 290.4 nCPM)
- PIP5K1B: (cell type enhanced, 1225.2 nCPM)
- PIR: (cell type enhanced, 224.2 nCPM)
- PITX3: (cell type enhanced, 12.4 nCPM)
- PKD1L1: (cell type enhanced, 55.6 nCPM)
- PKD2L2: (group enriched, 619.7 nCPM)
- PKDREJ: (cell type enhanced, 4.4 nCPM)
- PKIA: (cell type enhanced, 269.2 nCPM)
- PKP2 (plakophilin 2): (cell type enhanced, 661.1 nCPM)
- PLA2G4C: (cell type enhanced, 462.1 nCPM)
- PLCD4: (group enriched, 370.6 nCPM)
- PLCG1: (cell type enhanced, 117.3 nCPM)
- PLCXD3: (cell type enhanced, 694.2 nCPM)
- PLEKHN1: (cell type enhanced, 132.4 nCPM)
- PLIN5: (cell type enhanced, 177.4 nCPM)
- PLK5: (cell type enhanced, 68.0 nCPM)
- PLN: (group enriched, 207.3 nCPM)
- PLPP7 (phospholipid phosphatase 7 (inactive)): (cell type enhanced, 282.1 nCPM)
- PM20D1: (cell type enhanced, 64.9 nCPM)
- PM20D2: (cell type enhanced, 202.7 nCPM)
- POC1B-GALNT4: (cell type enhanced, 1.9 nCPM)
- POLR1C: (cell type enhanced, 205.6 nCPM)
- POLR3G: (cell type enhanced, 67.5 nCPM)
- POLR3H: (cell type enhanced, 168.7 nCPM)
- POMGNT1: (cell type enhanced, 141.7 nCPM)
- POMT1: (cell type enhanced, 72.8 nCPM)
- POPDC1: (group enriched, 119.5 nCPM)
- POPDC2: (group enriched, 81.5 nCPM)
- POPDC3: (cell type enhanced, 98.3 nCPM)
- POT1: (cell type enhanced, 168.4 nCPM)
- POTEA: (cell type enhanced, 2.0 nCPM)
- PPARGC1B: (cell type enhanced, 284.4 nCPM)
- PPDPFL: (group enriched, 271.1 nCPM)
- PPFIA4: (group enriched, 43.9 nCPM)
- PPOX: (cell type enhanced, 77.9 nCPM)
- PPP1R12B: (cell type enhanced, 2070.1 nCPM)
- PPP1R13L: (cell type enhanced, 259.4 nCPM)
- PPP1R17 (protein phosphatase 1 regulatory subunit 17): (group enriched, 48.5 nCPM)
- PPP1R1C (protein phosphatase 1 regulatory inhibitor subunit 1C): (group enriched, 303.8 nCPM)
- PPP1R27: (group enriched, 5.2 nCPM)
- PPP1R3A: (group enriched, 583.4 nCPM)
- PPP1R3C: (cell type enhanced, 393.4 nCPM)
- PPP1R42: (cell type enhanced, 136.9 nCPM)
- PPP2R3A: (cell type enhanced, 1307.1 nCPM)
- PPP3CB: (cell type enhanced, 417.3 nCPM)
- PPP3CC: (cell type enhanced, 778.4 nCPM)
- PPTC7: (cell type enhanced, 319.4 nCPM)
- PRAMEF20 (PRAME family member 20): (cell type enriched, 1.1 nCPM)
- PRKAA2: (cell type enhanced, 481.8 nCPM)
- PRKAG3: (group enriched, 50.4 nCPM)
- PRKCQ: (cell type enhanced, 413.3 nCPM)
- PRKG1 (protein kinase cGMP-dependent 1): (cell type enhanced, 4254.4 nCPM)
- PRKN: (cell type enhanced, 1513.7 nCPM)
- PROB1: (cell type enhanced, 10.1 nCPM)
- PROKR2: (group enriched, 37.8 nCPM)
- PROX2: (cell type enhanced, 15.0 nCPM)
- PRPF40B: (cell type enhanced, 156.3 nCPM)
- PRR16 (proline rich 16): (cell type enhanced, 413.2 nCPM)
- PRRT3 (proline rich transmembrane protein 3): (cell type enhanced, 43.4 nCPM)
- PRRX1: (cell type enhanced, 448.6 nCPM)
- PRSS48: (cell type enhanced, 174.1 nCPM)
- PSD: (cell type enhanced, 108.4 nCPM)
- PTGES3L-AARSD1: (group enriched, 23.8 nCPM)
- PTP4A1: (cell type enhanced, 81.9 nCPM)
- PTP4A3: (cell type enhanced, 12.6 nCPM)
- PTPN14: (cell type enhanced, 512.1 nCPM)
- PTPN20 (protein tyrosine phosphatase non-receptor type 20): (cell type enhanced, 48.9 nCPM)
- PTPN3: (cell type enhanced, 344.1 nCPM)
- PTRH2: (cell type enhanced, 203.0 nCPM)
- PVR: (cell type enhanced, 67.5 nCPM)
- PXDNL: (cell type enhanced, 902.6 nCPM)
- PYGM: (cell type enriched, 357.6 nCPM)
- PYGO1: (cell type enhanced, 142.4 nCPM)
- PZP: (cell type enhanced, 199.7 nCPM)
- QKI: (cell type enhanced, 3258.7 nCPM)
- R3HDM2: (cell type enhanced, 744.5 nCPM)
- RAD52: (cell type enhanced, 144.2 nCPM)
- RAG2: (cell type enhanced, 27.0 nCPM)
- RALGAPA2: (cell type enhanced, 1448.9 nCPM)
- RAP2C: (cell type enhanced, 180.4 nCPM)
- RAPSN: (cell type enhanced, 44.8 nCPM)
- RASA1: (cell type enhanced, 955.6 nCPM)
- RASA4B: (cell type enriched, 160.7 nCPM)
- RASGRP3: (cell type enhanced, 457.1 nCPM)
- RBFOX1: (cell type enhanced, 2310.7 nCPM)
- RBL1 (RB transcriptional corepressor like 1): (cell type enhanced, 156.9 nCPM)
- RBM20: (cell type enriched, 2187.7 nCPM)
- RBM24: (cell type enriched, 1607.1 nCPM)
- RBM4B: (cell type enhanced, 166.1 nCPM)
- RBM7: (cell type enhanced, 63.6 nCPM)
- RCAN2: (cell type enhanced, 1680.4 nCPM)
- RCL1: (cell type enhanced, 265.0 nCPM)
- RCOR3: (cell type enhanced, 540.0 nCPM)
- REDIC1: (cell type enhanced, 205.2 nCPM)
- REEP1 (receptor accessory protein 1): (cell type enhanced, 202.1 nCPM)
- REPIN1: (group enriched, 2.7 nCPM)
- RFX7: (cell type enhanced, 638.8 nCPM)
- RGPD1: (cell type enhanced, 41.8 nCPM)
- RGS21 (regulator of G protein signaling 21): (cell type enhanced, 5.6 nCPM)
- RGS6: (cell type enhanced, 601.5 nCPM)
- RHOA: (cell type enhanced, 98.6 nCPM)
- RHOT1: (cell type enhanced, 377.9 nCPM)
- RHOXF1P3: (cell type enhanced, 47.3 nCPM)
- RHOXF2: (group enriched, 5.8 nCPM)
- RIF1: (cell type enriched, 3994.3 nCPM)
- RILPL1: (cell type enhanced, 354.6 nCPM)
- RNF111: (cell type enhanced, 869.1 nCPM)
- RNF115: (cell type enhanced, 579.2 nCPM)
- RNF122: (cell type enhanced, 141.5 nCPM)
- RNF207: (cell type enhanced, 178.5 nCPM)
- RNLS: (cell type enhanced, 351.9 nCPM)
- RNPC3: (cell type enhanced, 354.4 nCPM)
- ROR1: (cell type enhanced, 921.4 nCPM)
- RORC: (cell type enhanced, 75.7 nCPM)
- RPA3: (cell type enhanced, 644.8 nCPM)
- RPL17-C18orf32 (RPL17-C18orf32 readthrough): (cell type enhanced, 11.3 nCPM)
- RPL22: (cell type enhanced, 1138.9 nCPM)
- RPL3L: (cell type enriched, 352.0 nCPM)
- RPS10-NUDT3: (cell type enhanced, 30.6 nCPM)
- RSKR: (cell type enhanced, 16.5 nCPM)
- RSPO3 (R-spondin 3): (cell type enhanced, 90.2 nCPM)
- RTN2: (cell type enhanced, 107.4 nCPM)
- RTN4IP1: (cell type enhanced, 73.7 nCPM)
- RUSC2: (cell type enhanced, 345.1 nCPM)
- RXFP2: (cell type enhanced, 4.3 nCPM)
- RYR1: (cell type enriched, 3145.9 nCPM)
- RYR2: (cell type enriched, 30129.5 nCPM)
- RYR3: (cell type enhanced, 1899.2 nCPM)
- S100G: (cell type enhanced, 3.4 nCPM)
- SACS: (cell type enhanced, 516.4 nCPM)
- SATL1: (cell type enhanced, 21.0 nCPM)
- SBK1: (cell type enriched, 218.4 nCPM)
- SBK3: (cell type enhanced, 2.2 nCPM)
- SCGB2B2: (cell type enhanced, 168.9 nCPM)
- SCIMP: (group enriched, 64.7 nCPM)
- SCN2B: (cell type enhanced, 7.5 nCPM)
- SCN4A: (cell type enriched, 170.5 nCPM)
- SCN5A: (cell type enhanced, 229.0 nCPM)
- SEC22C: (cell type enhanced, 196.2 nCPM)
- SEL1L2: (cell type enhanced, 118.2 nCPM)
- SEMA5B: (cell type enhanced, 28.4 nCPM)
- SEMA6A: (cell type enhanced, 525.3 nCPM)
- SEMA6C: (cell type enhanced, 180.8 nCPM)
- SENP8: (cell type enhanced, 210.3 nCPM)
- SERHL2: (cell type enhanced, 49.9 nCPM)
- SERINC4: (cell type enhanced, 19.8 nCPM)
- SESN1 (sestrin 1): (cell type enhanced, 1614.7 nCPM)
- SFRP4 (secreted frizzled related protein 4): (cell type enhanced, 193.8 nCPM)
- SFXN4: (cell type enhanced, 193.5 nCPM)
- SGCD: (cell type enhanced, 2979.1 nCPM)
- SGCG: (cell type enhanced, 946.8 nCPM)
- SHBG: (group enriched, 782.6 nCPM)
- SHC4: (cell type enhanced, 254.6 nCPM)
- SHOC1: (cell type enhanced, 363.2 nCPM)
- SHOX: (cell type enhanced, 11.0 nCPM)
- SIRT4: (cell type enhanced, 28.0 nCPM)
- SIX1: (cell type enhanced, 149.2 nCPM)
- SKIDA1 (SKI/DACH domain containing 1): (cell type enhanced, 15.7 nCPM)
- SLAMF8: (group enriched, 17.8 nCPM)
- SLC12A7: (cell type enhanced, 27.0 nCPM)
- SLC15A5: (cell type enhanced, 16.6 nCPM)
- SLC16A10: (cell type enhanced, 1010.3 nCPM)
- SLC16A4: (cell type enhanced, 160.5 nCPM)
- SLC16A7: (cell type enhanced, 506.0 nCPM)
- SLC20A2: (cell type enhanced, 1452.7 nCPM)
- SLC22A4: (cell type enhanced, 440.3 nCPM)
- SLC24A5 (solute carrier family 24 member 5): (cell type enhanced, 41.5 nCPM)
- SLC25A12: (cell type enhanced, 702.0 nCPM)
- SLC25A20 (solute carrier family 25 member 20): (cell type enhanced, 94.8 nCPM)
- SLC25A30: (cell type enhanced, 79.6 nCPM)
- SLC25A34: (group enriched, 63.0 nCPM)
- SLC25A35: (cell type enhanced, 97.6 nCPM)
- SLC25A42: (cell type enhanced, 182.5 nCPM)
- SLC26A1: (cell type enhanced, 10.3 nCPM)
- SLC27A6: (cell type enhanced, 342.4 nCPM)
- SLC28A2: (cell type enhanced, 56.7 nCPM)
- SLC29A2: (cell type enhanced, 172.9 nCPM)
- SLC2A4: (cell type enhanced, 4.6 nCPM)
- SLC30A3: (cell type enhanced, 134.0 nCPM)
- SLC35A3: (cell type enhanced, 19.6 nCPM)
- SLC36A2: (group enriched, 737.6 nCPM)
- SLC41A1: (cell type enhanced, 351.3 nCPM)
- SLC4A3: (group enriched, 124.8 nCPM)
- SLC51A: (cell type enhanced, 112.4 nCPM)
- SLC60A2: (cell type enhanced, 795.6 nCPM)
- SLC6A7: (cell type enhanced, 21.1 nCPM)
- SLC7A2: (cell type enhanced, 662.0 nCPM)
- SLC7A6: (cell type enhanced, 318.2 nCPM)
- SLC7A6OS: (group enriched, 636.3 nCPM)
- SLC8A1: (group enriched, 14581.0 nCPM)
- SLC8A3: (cell type enhanced, 433.8 nCPM)
- SLC9A5: (cell type enhanced, 69.8 nCPM)
- SLC9A7: (cell type enhanced, 219.2 nCPM)
- SLC9C1: (cell type enhanced, 35.6 nCPM)
- SLCO5A1: (cell type enhanced, 603.7 nCPM)
- SLN (sarcolipin): (group enriched, 129.3 nCPM)
- SMARCD3: (cell type enhanced, 135.5 nCPM)
- SMCO1: (cell type enriched, 47.4 nCPM)
- SMCO3: (group enriched, 27.6 nCPM)
- SMPX: (group enriched, 216.0 nCPM)
- SMTNL1: (cell type enriched, 109.1 nCPM)
- SMTNL2: (cell type enhanced, 163.5 nCPM)
- SMYD1: (group enriched, 392.8 nCPM)
- SNAI3: (cell type enhanced, 45.3 nCPM)
- SNRNP35: (cell type enhanced, 159.1 nCPM)
- SNTA1: (cell type enhanced, 204.2 nCPM)
- SNX1: (cell type enhanced, 567.8 nCPM)
- SNX22: (cell type enhanced, 51.9 nCPM)
- SORBS1: (cell type enhanced, 2244.5 nCPM)
- SORBS2: (cell type enhanced, 3781.8 nCPM)
- SOX6: (cell type enhanced, 1739.9 nCPM)
- SPATA1: (cell type enhanced, 250.7 nCPM)
- SPATA21: (group enriched, 57.8 nCPM)
- SPATA31G1: (cell type enhanced, 30.2 nCPM)
- SPATC1: (group enriched, 206.4 nCPM)
- SPDYE1: (cell type enhanced, 68.5 nCPM)
- SPDYE12 (speedy/RINGO cell cycle regulator family member E12): (cell type enhanced, 24.1 nCPM)
- SPDYE2: (cell type enhanced, 168.1 nCPM)
- SPDYE2B: (cell type enhanced, 16.5 nCPM)
- SPDYE6: (cell type enhanced, 22.6 nCPM)
- SPEG: (cell type enhanced, 187.4 nCPM)
- SPHKAP: (group enriched, 465.7 nCPM)
- SPIN2A: (cell type enhanced, 4.2 nCPM)
- SPINK14: (cell type enhanced, 4.3 nCPM)
- SPINK6: (group enriched, 8.7 nCPM)
- SPINK9: (cell type enriched, 90.5 nCPM)
- SPMIP2: (group enriched, 257.9 nCPM)
- SPPL2A (signal peptide peptidase like 2A): (cell type enhanced, 740.0 nCPM)
- SPRN: (cell type enhanced, 4.0 nCPM)
- SPRY3: (cell type enhanced, 743.2 nCPM)
- SPTB: (cell type enhanced, 310.1 nCPM)
- SPTBN5: (cell type enriched, 773.4 nCPM)
- SRL: (cell type enriched, 626.6 nCPM)
- SRPK3: (cell type enhanced, 53.3 nCPM)
- SRR: (group enriched, 103.2 nCPM)
- SRRM5: (group enriched, 111.3 nCPM)
- SSUH2: (group enriched, 125.6 nCPM)
- ST8SIA5: (cell type enhanced, 107.9 nCPM)
- STAC3: (group enriched, 358.7 nCPM)
- STRADA (STE20 related adaptor alpha): (cell type enhanced, 74.7 nCPM)
- STRADB: (cell type enriched, 1662.8 nCPM)
- STRIT1: (group enriched, 104.1 nCPM)
- STYXL2: (group enriched, 261.7 nCPM)
- SVIL: (cell type enhanced, 4264.9 nCPM)
- SYCP3: (group enriched, 666.7 nCPM)
- SYDE2: (cell type enhanced, 136.7 nCPM)
- SYN3 (synapsin III): (cell type enhanced, 977.1 nCPM)
- SYNC: (cell type enhanced, 145.7 nCPM)
- SYNPO: (cell type enhanced, 196.5 nCPM)
- SYNPO2: (cell type enhanced, 1047.2 nCPM)
- SYNPO2L: (group enriched, 194.9 nCPM)
- SYPL2: (cell type enriched, 427.8 nCPM)
- SYT2: (cell type enhanced, 192.8 nCPM)
- SYT9: (cell type enhanced, 177.6 nCPM)
- TACC2: (cell type enhanced, 1541.2 nCPM)
- TAF10: (cell type enhanced, 156.2 nCPM)
- TAL2: (cell type enhanced, 2.8 nCPM)
- TAS1R1: (cell type enhanced, 19.2 nCPM)
- TATDN1: (cell type enhanced, 284.8 nCPM)
- TBC1D31 (TBC1 domain family member 31): (cell type enhanced, 93.8 nCPM)
- TBC1D3D: (group enriched, 1.3 nCPM)
- TBC1D4: (cell type enhanced, 961.0 nCPM)
- TBC1D8: (cell type enhanced, 812.7 nCPM)
- TBX15: (cell type enhanced, 315.5 nCPM)
- TBX20: (group enriched, 533.3 nCPM)
- TBX5: (cell type enhanced, 174.1 nCPM)
- TCF24: (group enriched, 72.1 nCPM)
- TCHP: (cell type enhanced, 253.5 nCPM)
- TDRD3: (cell type enhanced, 475.6 nCPM)
- TDRD9 (tudor domain containing 9): (cell type enhanced, 218.4 nCPM)
- TEAD4: (cell type enhanced, 139.1 nCPM)
- TECRL: (cell type enriched, 1358.6 nCPM)
- TEF: (cell type enhanced, 87.8 nCPM)
- THRB: (cell type enhanced, 1383.3 nCPM)
- THSD4: (cell type enhanced, 2233.4 nCPM)
- TIGD1: (group enriched, 92.1 nCPM)
- TIGD7: (cell type enhanced, 66.1 nCPM)
- TLCD4-RWDD3: (group enriched, 150.6 nCPM)
- TM6SF1 (transmembrane 6 superfamily member 1): (cell type enhanced, 88.5 nCPM)
- TMED7-TICAM2: (cell type enhanced, 53.2 nCPM)
- TMEFF2: (cell type enhanced, 1038.7 nCPM)
- TMEM116: (cell type enhanced, 241.0 nCPM)
- TMEM120B: (cell type enhanced, 274.9 nCPM)
- TMEM131L: (cell type enhanced, 811.5 nCPM)
- TMEM143: (cell type enhanced, 51.2 nCPM)
- TMEM164: (cell type enhanced, 437.4 nCPM)
- TMEM178B: (cell type enhanced, 750.0 nCPM)
- TMEM182: (cell type enhanced, 239.2 nCPM)
- TMEM184A: (cell type enhanced, 166.2 nCPM)
- TMEM200B: (cell type enhanced, 18.3 nCPM)
- TMEM223: (cell type enhanced, 217.6 nCPM)
- TMEM233: (group enriched, 307.5 nCPM)
- TMEM266: (cell type enhanced, 147.4 nCPM)
- TMEM38A: (cell type enriched, 848.0 nCPM)
- TMEM38B: (group enriched, 769.9 nCPM)
- TMEM52: (cell type enhanced, 46.3 nCPM)
- TMEM65: (cell type enhanced, 440.0 nCPM)
- TMEM71: (group enriched, 326.0 nCPM)
- TMEM8B: (cell type enhanced, 79.4 nCPM)
- TMLHE: (cell type enriched, 875.2 nCPM)
- TMOD4: (cell type enriched, 137.4 nCPM)
- TMPRSS5: (cell type enhanced, 23.4 nCPM)
- TMTC1: (cell type enhanced, 512.3 nCPM)
- TNKS2: (cell type enhanced, 545.2 nCPM)
- TNNI1 (troponin I1, slow skeletal type): (cell type enriched, 739.0 nCPM)
- TNNT1: (cell type enriched, 2183.9 nCPM)
- TNNT2: (group enriched, 198.7 nCPM)
- TOGARAM2: (cell type enhanced, 158.6 nCPM)
- TP63: (cell type enhanced, 1460.7 nCPM)
- TPD52L1: (cell type enhanced, 857.6 nCPM)
- TPM3: (cell type enhanced, 2480.5 nCPM)
- TRAK2: (cell type enhanced, 306.7 nCPM)
- TRDN: (group enriched, 11282.5 nCPM)
- TRHR: (group enriched, 21.6 nCPM)
- TRIM13 (tripartite motif containing 13): (cell type enhanced, 328.3 nCPM)
- TRIM45: (cell type enhanced, 24.6 nCPM)
- TRIM54: (cell type enriched, 980.5 nCPM)
- TRIM55: (cell type enhanced, 215.3 nCPM)
- TRIM61: (group enriched, 78.2 nCPM)
- TRIM7: (cell type enhanced, 175.3 nCPM)
- TRIM72: (group enriched, 232.6 nCPM)
- TRPM7: (cell type enhanced, 833.5 nCPM)
- TRPV3: (cell type enhanced, 30.6 nCPM)
- TSFM: (cell type enhanced, 29.4 nCPM)
- TSHR: (cell type enhanced, 175.6 nCPM)
- TSLIG3A: (cell type enhanced, 345.9 nCPM)
- TSPAN7: (cell type enhanced, 222.1 nCPM)
- TSPEAR: (group enriched, 30.2 nCPM)
- TSPYL6: (cell type enhanced, 11.7 nCPM)
- TSTD3P: (cell type enhanced, 461.0 nCPM)
- TTC23: (cell type enhanced, 230.0 nCPM)
- TTLL11: (cell type enhanced, 293.0 nCPM)
- TTLL3: (cell type enhanced, 74.6 nCPM)
- TTN: (group enriched, 35695.3 nCPM)
- TUBA8 (tubulin alpha 8): (cell type enhanced, 13.6 nCPM)
- TUBGCP2: (cell type enhanced, 259.6 nCPM)
- TXLNB: (group enriched, 194.5 nCPM)
- TXNL4B: (group enriched, 490.6 nCPM)
- UACA: (cell type enhanced, 796.3 nCPM)
- UBAP2L: (cell type enhanced, 313.0 nCPM)
- UBE2D4: (cell type enhanced, 99.8 nCPM)
- UBE2E2 (ubiquitin conjugating enzyme E2 E2): (cell type enhanced, 1643.7 nCPM)
- UBE2G1: (cell type enhanced, 834.9 nCPM)
- UBE2QL1: (cell type enhanced, 58.3 nCPM)
- UBR3 (ubiquitin protein ligase E3 component n-recognin 3): (cell type enhanced, 866.2 nCPM)
- UCN: (cell type enhanced, 9.4 nCPM)
- UCP1: (cell type enhanced, 5.1 nCPM)
- UCP3: (group enriched, 34.4 nCPM)
- UNC13C: (cell type enhanced, 820.9 nCPM)
- UNC45B: (group enriched, 82.4 nCPM)
- UQCC1 (ubiquinol-cytochrome c reductase complex assembly factor 1): (cell type enhanced, 247.0 nCPM)
- USHBP1: (cell type enhanced, 185.8 nCPM)
- USO1: (cell type enhanced, 638.9 nCPM)
- USP13: (cell type enhanced, 108.5 nCPM)
- USP28: (cell type enhanced, 185.0 nCPM)
- USP45: (cell type enhanced, 366.8 nCPM)
- USP50: (cell type enhanced, 105.3 nCPM)
- USP54: (cell type enhanced, 1714.9 nCPM)
- USP6: (group enriched, 90.2 nCPM)
- UTP15: (cell type enhanced, 54.4 nCPM)
- UTS2: (cell type enhanced, 29.5 nCPM)
- UTS2B: (group enriched, 89.7 nCPM)
- VEGFD: (cell type enhanced, 102.9 nCPM)
- VGLL2: (group enriched, 51.6 nCPM)
- VIPR2: (cell type enhanced, 132.2 nCPM)
- VLDLR: (cell type enhanced, 220.3 nCPM)
- VPS13A: (cell type enhanced, 608.1 nCPM)
- VPS8: (group enriched, 633.1 nCPM)
- VRK2: (cell type enhanced, 578.1 nCPM)
- VWA8: (cell type enhanced, 1172.2 nCPM)
- VWC2: (group enriched, 137.5 nCPM)
- WDPCP: (group enriched, 2295.1 nCPM)
- WDR12: (cell type enhanced, 397.9 nCPM)
- WDR83: (cell type enhanced, 85.7 nCPM)
- WDR88: (cell type enhanced, 31.6 nCPM)
- WDSUB1: (cell type enhanced, 211.8 nCPM)
- WIPF3: (group enriched, 321.1 nCPM)
- WNT8B: (cell type enhanced, 2.2 nCPM)
- XCR1: (cell type enriched, 237.0 nCPM)
- XIRP1: (group enriched, 62.0 nCPM)
- XIRP2 (xin actin binding repeat containing 2): (group enriched, 923.7 nCPM)
- XPO4: (cell type enriched, 1953.0 nCPM)
- XRCC3: (cell type enhanced, 122.9 nCPM)
- YIPF7: (cell type enriched, 113.8 nCPM)
- ZACN (zinc activated ion channel): (group enriched, 56.1 nCPM)
- ZBED5: (cell type enhanced, 243.8 nCPM)
- ZBED8: (cell type enhanced, 31.7 nCPM)
- ZBTB16: (cell type enhanced, 1909.1 nCPM)
- ZBTB25: (cell type enhanced, 210.0 nCPM)
- ZBTB47: (cell type enhanced, 51.8 nCPM)
- ZC2HC1C: (cell type enhanced, 302.0 nCPM)
- ZCCHC17: (cell type enhanced, 339.7 nCPM)
- ZCWPW2: (cell type enhanced, 77.8 nCPM)
- ZDHHC15 (zDHHC palmitoyltransferase 15): (cell type enhanced, 86.0 nCPM)
- ZFP3: (cell type enhanced, 31.4 nCPM)
- ZFP69: (cell type enriched, 73.9 nCPM)
- ZFPM2: (cell type enhanced, 1276.6 nCPM)
- ZGPAT (zinc finger CCCH-type and G-patch domain containing): (cell type enhanced, 30.8 nCPM)
- ZHX1: (cell type enhanced, 11.3 nCPM)
- ZIC4 (Zic family zinc finger 4): (group enriched, 19.0 nCPM)
- ZIK1: (cell type enhanced, 20.3 nCPM)
- ZNF106: (cell type enhanced, 710.0 nCPM)
- ZNF132: (cell type enhanced, 29.2 nCPM)
- ZNF135: (cell type enhanced, 124.4 nCPM)
- ZNF146: (cell type enhanced, 222.6 nCPM)
- ZNF154: (cell type enhanced, 84.4 nCPM)
- ZNF2: (cell type enhanced, 45.8 nCPM)
- ZNF20: (cell type enhanced, 32.2 nCPM)
- ZNF208: (cell type enhanced, 180.8 nCPM)
- ZNF213: (cell type enhanced, 177.1 nCPM)
- ZNF221: (cell type enhanced, 10.7 nCPM)
- ZNF225: (cell type enhanced, 39.4 nCPM)
- ZNF227: (cell type enhanced, 62.2 nCPM)
- ZNF233 (zinc finger protein 233): (group enriched, 57.1 nCPM)
- ZNF235 (zinc finger protein 235): (cell type enhanced, 148.0 nCPM)
- ZNF253: (cell type enhanced, 113.0 nCPM)
- ZNF341: (cell type enhanced, 31.8 nCPM)
- ZNF382: (cell type enhanced, 63.8 nCPM)
- ZNF383: (cell type enhanced, 73.8 nCPM)
- ZNF385B: (group enriched, 871.7 nCPM)
- ZNF391: (group enriched, 72.0 nCPM)
- ZNF397: (cell type enhanced, 349.6 nCPM)
- ZNF404: (cell type enhanced, 60.3 nCPM)
- ZNF41: (cell type enhanced, 149.6 nCPM)
- ZNF418 (zinc finger protein 418): (cell type enhanced, 22.2 nCPM)
- ZNF420 (zinc finger protein 420): (cell type enhanced, 151.8 nCPM)
- ZNF423: (cell type enhanced, 321.7 nCPM)
- ZNF45: (cell type enhanced, 40.2 nCPM)
- ZNF460 (zinc finger protein 460): (cell type enhanced, 94.3 nCPM)
- ZNF490: (cell type enhanced, 210.3 nCPM)
- ZNF493: (cell type enhanced, 92.5 nCPM)
- ZNF527: (cell type enhanced, 29.2 nCPM)
- ZNF549: (cell type enhanced, 136.2 nCPM)
- ZNF550: (cell type enriched, 103.7 nCPM)
- ZNF556: (cell type enhanced, 46.7 nCPM)
- ZNF565: (cell type enhanced, 509.1 nCPM)
- ZNF571: (cell type enhanced, 144.1 nCPM)
- ZNF582: (cell type enhanced, 31.5 nCPM)
- ZNF585B: (cell type enhanced, 14.8 nCPM)
- ZNF596: (group enriched, 81.4 nCPM)
- ZNF606: (cell type enriched, 397.8 nCPM)
- ZNF614: (cell type enhanced, 37.5 nCPM)
- ZNF648: (cell type enhanced, 7.1 nCPM)
- ZNF655: (cell type enhanced, 18.4 nCPM)
- ZNF658: (cell type enhanced, 27.3 nCPM)
- ZNF671: (cell type enhanced, 26.8 nCPM)
- ZNF674: (cell type enhanced, 58.0 nCPM)
- ZNF680: (cell type enhanced, 270.4 nCPM)
- ZNF682: (cell type enhanced, 123.8 nCPM)
- ZNF728: (cell type enhanced, 41.2 nCPM)
- ZNF732: (cell type enhanced, 11.1 nCPM)
- ZNF747 (zinc finger protein 747): (cell type enriched, 26.2 nCPM)
- ZNF749: (cell type enhanced, 48.5 nCPM)
- ZNF774: (cell type enhanced, 42.3 nCPM)
- ZNF808: (cell type enhanced, 81.0 nCPM)
- ZNF814: (cell type enhanced, 211.3 nCPM)
- ZNF843: (cell type enhanced, 10.5 nCPM)
- ZNF850: (cell type enhanced, 96.8 nCPM)
- ZNF875: (cell type enhanced, 321.7 nCPM)
- ZPBP (zona pellucida binding protein): (group enriched, 979.3 nCPM)
- ZRANB3: (cell type enhanced, 386.9 nCPM)
- ZRSR2: (cell type enhanced, 181.9 nCPM)
- ZSCAN16: (cell type enhanced, 107.3 nCPM)
- ZSCAN30 (zinc finger and SCAN domain containing 30): (cell type enhanced, 129.9 nCPM)
- ZSCAN31: (cell type enhanced, 98.2 nCPM)
- ZSCAN32: (cell type enhanced, 83.8 nCPM)
- ZSWIM1: (cell type enhanced, 17.3 nCPM)
